Organism: Homo sapiens
Source: Harmonizome dataset CM4AI U2OS Cell Map Protein Localization Assemblies
Set type: biological term
Association: protein-biological term associations from integrated AP-MS interactions and IF imaging
Measurement: association by data aggregation

Genes (245):
KPNA5, CTBP1, MGA, ARID2, RFX1, ZNF500, LIN9, CDCA2, TAF1, BPTF, PHF1, RTKN2, SAP130, CTDSPL2, L3MBTL2, ZNF521, MAU2, SMARCE1, PHAX, HDAC2, ARID1A, SMARCC2, CARM1, SIN3A, NEK2,
BRD9, SAP30, TNRC18, ZNF148, RFX3, HDIP1, ADNP, ANP32E, SIN3B, SMARCD2, NUP50, SMARCC1, MCC, EP400, FOXK2, KPNA1, ZMYM3, RCOR1, CDK2AP1, KPNA2, JARID2, PHF20L1, ARID1B, TAF5, PROX1,
ZFPM1, CKAP2, ZNF516, SS18L1, SRRT, PDIK1L, BUB1B, ANAPC7, BCL7A, MTA1, DPEP3, ASF1B, CDC26, EZH1, BICRA, ANAPC1, SMARCD1, RALYL, POLA1, CDKN2D, ANAPC5, HAT1, GATAD2B, TCERG1, TSHZ3,
BCL11A, TRERF1, EMSY, RNASEH1, BORA, ING1, ZBTB2, PBRM1, USP1, INTS9, RRM2B, TFAP4, KIF20A, CKS1B, E2F6, PHF12, GATAD2A, LCOR, ALKBH5, SKP1, TADA1, CFDP1, MIER2, TAF6, EHMT2,
RBL1, BTRC, POLA2, FBXO4, BRD8, PPM1G, ATXN7, SMARCA4, ERCC2, TGIF1, ZNF512B, NASP, ZSCAN20, MTA3, RBL2, CDK1, L3MBTL1, MTF2, NIPBL, FBXO5, RPP40, TSHZ2, TLK1, ZNF608, ANAPC10,
KMT2B, NPAT, EPC1, MIER1, FZR1, SHMT1, BOD1L1, TAF7, ZMYM4, ARID4A, LIN52, HIRA, RBBP4, ZNF219, TAF4B, TAF8, UBN1, NOS1AP, KAT5, ZKSCAN2, PGBD1, PALB2, CDC20, YEATS4, IKZF2,
HJURP, DPF1, RBBP7, HMG20A, CHD3, XRN2, ZBTB7B, C1orf52, CHD4, ZNF423, CDKN3, CDKN1C, CCND1, RREB1, KDM1A, DPF2, CCNT1, RALY, ZSCAN18, CHAF1B, ACTL6A, MRFAP1, BCL7B, CDK2, ZMYM6,
CABIN1, CDPF1, MMS22L, ING3, CHD8, CDC34, EED, EZH2, MIER3, SHPRH, ARID5B, SF3B5, PBX2, ARID4B, CHAF1A, SMARCA2, E2F4, BCL7C, BRMS1L, SUZ12, PHF10, IKZF5, TAF4, MTA2, MRGBP,
CUEDC2, SMARCD3, EME1, NUBP2, HMG20B, TAF3, BUB1, EPC2, ANAPC2, CCNA2, SAP30L, KPNA6, ERCC6, ATN1, UBA3, TGIF2LX, TBC1D2, BRD7, LIN37, DPEP2, BICRAL, RNMT, CCNA1, CCNE1, ZNF827,
KIF20B, SMARCB1, FOXK1, TAF7L, TRPS1, SUDS3, PHF21A, MEIS2, ZMYM2, KDM5A, CTSA, TAF9, PWWP2A, HDAC1, GATAD1, SFMBT1, CDCA7, SRCAP, CDC27, RCOR3

Gene set: Chromatin factors
